Disease: posterior polymorphous corneal dystrophy 3
Species: Xenopus tropicalis
Database: Alliance of Genome Resources disease annotations
Description: A posterior polymorphous corneal dystrophy that has material basis in heterozygous mutation in the ZEB1 gene on chromosome 10p11.22.
Identifier: DOID:0110857
Synonyms: PPCD3
Parent terms: is a monogenic disease; is a posterior polymorphous corneal dystrophy
Evidence codes: IEA electronic annotation

Associated genes (1):
- zeb1 (zinc finger E-box binding homeobox 1): implicated via orthology, IEA based on ZEB1 (Hsa)
